Organism: Homo sapiens
Source: ChEA3 tissue library, heart
Content: genes co-expressed with the factor in samples of this tissue

Co-expressed genes (300):
ADCY9, CCNL1, HINT3, ATP5MC3, SCAND3, AC018880.1, AE000659.41, AP000435.3, ARL2BPP1, BNIP3P35, CTD-2336O2.4, CTD-3187F8.12, FCF1P9, HMGN1P5, IGLVV-58, KRTAP13-6P, LLNLF-136C3.1, MLECP1, MTCYBP20, MTND1P33, PHKBP2, RFPL4AP5, RP1-72A23.1, RP11-272M24.2, RP11-499O7.4,
RP11-51I5.1, RP11-61K20.1, RP11-646E18.3, RP5-824H1.1, TRBV12-5, ZNF971P, AB019438.66, ABC12-47043100G14.2, ABC8-43014700C16.1, ABC9-43961700F1.1, ABHD17AP7, AC004386.3, AC005040.3, AC005042.1, AC005176.3, AC005626.3, AC005794.1, AC006070.12, AC006133.3, AC006335.10, AC006445.1, AC006499.9, AC007064.29, AC007136.1, AC007322.3,
AC007322.5, AC007967.2, AC008622.1, AC008641.1, AC008746.10, AC008984.5, AC008984.6, AC009121.1, AC009237.13, LINC03052, AC009237.6, AC009480.4, AC009491.1, AC009518.3, AC009892.2, AC009969.1, AC010086.5, AC010141.1, AC010141.6, AC010141.8, AC010154.2, AC010518.2, AC010518.3, AC011380.1, AC012363.1,
AC015818.6, AC016734.1, AC018902.1, AC019185.3, AC022210.1, AC023274.4, AC026449.1, AC037482.2, AC055866.1, AC063956.1, AC063956.2, AC069499.1, AC073130.2, AC078974.2, AC079150.2, AC083939.1, AC087651.1, AC090955.5, AC091304.1, AC092580.2, AC092628.3, AC096649.1, AC097463.1, AC097463.2, AC098784.1,
AC103563.5, AC104581.1, AC105009.1, AC106883.1, AC107399.1, AC113618.2, AC114755.2, AC114973.1, AC133104.2, AC134915.1, AC135999.2, AC136352.1, AC136616.3, AC137675.1, AC151960.1, ADAM20P2, ADAM20P3, AE000660.21, AF196972.10, AF213884.1, AGPAT5P1, AL031601.4, AL049872.1, AL135842.1, AL138751.1,
AL158839.1, AL162426.1, AL356135.1, AP000350.7, AP000350.8, AP000362.1, AP000457.2, AP000648.3, AP000705.6, AP000859.4, AP000860.2, AP000949.1, AP001506.1, AP001888.1, AP006288.1, ARAFP2, ARL2BPP10, ATP5F1EP1, AZU1P1, B4GALNT2P1, BECN1P2, BMP6P1, BPY2, BPY2B, BPY2C,
BRK1P2, BTBD7P2, BTG4P1, C2orf69P3, C2orf69P4, CCND3P2, CDY11P, CDY12P, CDY13P, CDY15P, CDY17P, CDY1B, CDY20P, CDY2B, CDY8P, CEND1P1, CFTRP2, CH17-184J24.2, CH17-184J24.3, CH17-184J24.4, CH17-184J24.5, CH17-220P3.1, CH17-220P3.2, CH17-220P3.3, CH17-223I5.10,
CH17-223I5.7, CH17-60O17.4, CH17-60O17.6, CH507-42P11.1, CHEK2P3, CHEK2P5, CIR1P3, CLUHP1, CLUHP11, COL11A2P1, COTL1P2, COX6B1P7, CR759815.1, CR847794.1, CRIP1P1, CRYGGP, CST12P, CT45A8, CT45A9, CT476828.1, CT476828.10, CT476828.11, CT476828.12, CT476828.13, CT476828.14,
CT476828.15, CT476828.16, CT476828.17, CT476828.18, CT476828.19, CT476828.2, CT476828.22, CT476828.23, CT476828.24, CT476828.25, CT476828.3, CT476828.4, CT476828.6, CT476828.7, CT476828.8, CT476828.9, CT47A1, CTB-147N14.7, CTB-23I7.2, CTB-60E11.12, CTB-83J4.3, CTC-258N23.3, CTC-281M20.3, CTC-360J11.6, CTC-360J11.7,
CTD-2020P22.1, CTD-2031P19.4, CTD-2054H24.1, CTD-2057J6.1, CTD-2132H18.5, CTD-2194M22.1, CTD-2230M5.1, CTD-2267G17.2, CTD-2272G21.3, CTD-2345H1.1, CTD-2356P16.6, CTD-2526A2.6, CTD-2526L21.2, CTD-2564P9.3, CTD-2579N5.4, CTD-3051L14.14, CTD-3073N11.7, CTD-3216D2.4, CU104787.1, CXorf51B, CYCSP30, CYP2C59P, CYP4F36P, DEFA10P, DEFA11P,
DEFB104A, DEFB104B, DEFB105B, DEFB106A, DEFB106B, DEFB108D, DEFB110, DEFB113, DEFB114, DEFB116, DEFB117, DEFB121, DEFB127, DEFB128, DNAJC19P2, DNAJC19P3, DNM1P30, DNM1P50, DUX4L1, DUX4L12, DUX4L13, DUX4L2, DUX4L20, DUX4L21, DUX4L22,
DUX4L23, DUX4L24, DUX4L29, DUX4L3, DBET, DUX4L4, DUX4L5, DUX4L6, DUX4L8, ELL2P4, FABP12P1, FABP5P13, FAM166AP10, FAM166AP5, FAM166AP9, FAM197Y1P, FAM90A18, FAM90A19, FAM90A21P, FBP2P1, FGFR1OP2P1, FRG2GP, FRG2IP, FTHL17, FTLP13

Transcription factor: ZNF75A (zinc finger protein 75A)
